Organism: Homo sapiens
Source: CellMarker 2.0
Tissue: Gall bladder
Condition: Cholangiocarcinoma

Marker genes (4):
- LIN28A (lin-28 RNA binding posttranscriptional regulator A): experiment (PMID 33436545)
- NANOG (Nanog homeobox): experiment (PMID 33436545)
- POU5F1 (POU class 5 homeobox 1): reported as OCT4; experiment (PMID 33436545)
- SOX2 (SRY-box transcription factor 2): experiment (PMID 33436545)

Cell type: Cancer stem cell, Gall bladder, Cholangiocarcinoma
Papers: Long non-coding RNA LINC00665 promotes gemcitabine resistance of Cholangiocarcinoma cells via regulating EMT and stemness properties through miR-424-5p/BCL9L axis. Cell death & disease 2021 (PMID 33436545)
